microRNA set: mir-30
Species: Mus musculus
Database: miEAA, miRBase Family precursor

microRNAs (6):
- mmu-mir-30a
- mmu-mir-30d
- mmu-mir-30c-2
- mmu-mir-30e
- mmu-mir-30b
- mmu-mir-30c-1
